GO term: transport vesicle
Species: Xenopus laevis
Database: Gene Ontology annotations
Description: Any of the vesicles of the constitutive secretory pathway, which carry cargo from the endoplasmic reticulum to the Golgi, between Golgi cisternae, from the Golgi to the ER (retrograde transport) or to destinations within or outside the cell.
Identifier: GO:0030133
Synonyms: constitutive secretory pathway transport vesicle
Parent terms: is a cytoplasmic vesicle; part of endomembrane system
Child terms with annotated genes: trans-Golgi network transport vesicle (19); transport vesicle membrane (130); exocytic vesicle (67)
Aspect: cellular component
Evidence codes: IEA electronic annotation; ISS sequence or structural similarity

Genes annotated directly (1):
- azin2.S (antizyme inhibitor 2 S homeolog): located in, ISS

Genes annotated directly: located in, IEA (12):
nrsn1.S nts.L bloc1s5.L wfs1.L nrsn1.L pcsk1.S itln1.L ptprn.L nts.S chga.L syn2.L chga.S

Further genes annotated to more specific terms (148):
- itpr1.L (inositol 1,4,5-trisphosphate receptor type 1 L homeolog)
- rph3a.S (rabphilin 3A S homeolog)
- syt12.S (synaptotagmin 12 S homeolog)
- sec24b.L (SEC24 homolog B, COPII coat complex component L homeolog)
- spred2.L (sprouty related, EVH1 domain containing 2 L homeolog)
- sv2c.S (synaptic vesicle glycoprotein 2C S homeolog)
- sec23b.L (Sec23 homolog B, COPII coat complex component L homeolog)
- ptprn.S (protein tyrosine phosphatase receptor type N S homeolog)
- slc17a8.L (solute carrier family 17 (vesicular glutamate transporter), member 8 L homeolog)
- slc30a5.S (solute carrier family 30 (zinc transporter), member 5 S homeolog)
- cltb.S (clathrin, light chain B S homeolog)
- syn2.S (synapsin II S homeolog)
- syt1.S (synaptotagmin 1 S homeolog)
- ece2.S (endothelin converting enzyme 2 S homeolog)
- tmem163.L (transmembrane protein 163 L homeolog)
- syt7.L (synaptotagmin 7 L homeolog)
- slc30a8.S (solute carrier family 30 (zinc transporter), member 8 S homeolog)
- ap1g1.L (adaptor related protein complex 1 subunit gamma 1 L homeolog)
- sntb2.S (syntrophin, beta 2 (dystrophin-associated protein A1, 59kDa, basic component 2) S homeolog)
- sec24c.S (SEC24 homolog C, COPII coat complex component S homeolog)
- sv2a.S (synaptic vesicle glycoprotein 2A S homeolog)
- cops4.L (COP9 signalosome subunit 4 L homeolog)
- syt3.L (synaptotagmin 3 L homeolog)
- tmed7.S (transmembrane p24 trafficking protein 7 S homeolog)
- cpe.S (carboxypeptidase E S homeolog)
- vamp7.L (vesicle associated membrane protein 7 L homeolog)
- sec31b.S (SEC31 homolog B, COPII coat complex component S homeolog)
- srebf2.S (sterol regulatory element binding transcription factor 2 S homeolog)
- cops5.L (COP9 signalosome subunit 5 L homeolog)
- sv2b.L (synaptic vesicle glycoprotein 2B L homeolog)
- dnm1l.S (dynamin 1-like S homeolog)
- cltcl1.S (clathrin heavy chain like 1 S homeolog)
- atp6ap2.L (ATPase, H+ transporting, lysosomal accessory protein 2 L homeolog)
- slc17a7.L (solute carrier family 17 (vesicular glutamate transporter), member 7 L homeolog)
- rph3al.L (rabphilin 3A like (without C2 domains) L homeolog)
- atp6v1b2.S (ATPase, H+ transporting, lysosomal 56/58kDa, V1 subunit B2 S homeolog)
- lamp5.S (lysosomal associated membrane protein family member 5 S homeolog)
- syt6.S (synaptotagmin 6 S homeolog)
- dnm1l.L (dynamin 1-like L homeolog)
- cltcl1.L (clathrin heavy chain like 1 L homeolog)
- sytl4.S (synaptotagmin like 4 S homeolog)
- tmem230.L (transmembrane protein 230 L homeolog)
- srebf1.L (sterol regulatory element binding transcription factor 1 L homeolog)
- rabac1.S (Rab acceptor 1 (prenylated) S homeolog)
- amph.L (amphiphysin L homeolog)
- tmed7.L (transmembrane p24 trafficking protein 7 L homeolog)
- sec24d.L (SEC24 homolog D, COPII coat complex component L homeolog)
- atp6v0a1.L (ATPase, H+ transporting, lysosomal V0 subunit a1 L homeolog)
- tmem163.S (transmembrane protein 163 S homeolog)
- slc17a6.S (solute carrier family 17 member 6 S homeolog)
- ap1s1.L (adaptor related protein complex 1 subunit sigma 1 L homeolog)
- rph3al.S (rabphilin 3A like (without C2 domains) S homeolog)
- syp.L (synaptophysin L homeolog)
- ptprs.S (protein tyrosine phosphatase receptor type S S homeolog)
- sntb2.L (syntrophin, beta 2 (dystrophin-associated protein A1, 59kDa, basic component 2) L homeolog)
- sv2a.L (synaptic vesicle glycoprotein 2A L homeolog)
- tmem230.S (transmembrane protein 230 S homeolog)
- sytl4.L (synaptotagmin like 4 L homeolog)
- syt5.L (synaptotagmin 5 L homeolog)
- snapin.L (SNAP-associated protein L homeolog)
- trim9.S (tripartite motif containing 9 S homeolog)
- atp6ap2.S (ATPase, H+ transporting, lysosomal accessory protein 2 S homeolog)
- scg3.S (secretogranin III S homeolog)
- ap1s2.L (adaptor related protein complex 1 subunit sigma 2 L homeolog)
- clta.S (clathrin light chain A S homeolog)
- rogdi.S (rogdi homolog S homeolog)
- atp6v1b2.L (ATPase, H+ transporting, lysosomal 56/58kDa, V1 subunit B2 L homeolog)
- sec24b.S (SEC24 homolog B, COPII coat complex component S homeolog)
- vma21.L (VMA21, vacuolar ATPase assembly factor L homeolog)
- sec24a.L (SEC24 homolog A, COPII coat complex component L homeolog)
- rabac1.L (Rab acceptor 1 (prenylated) L homeolog)
- tmem30a.L (transmembrane protein 30A L homeolog)
- slc32a1.S (solute carrier family 32 member 1 S homeolog)
- sec23a.S (Sec23 homolog A, COPII coat complex component S homeolog)
- sv2b.S (synaptic vesicle glycoprotein 2B S homeolog)
- pam.S (peptidylglycine alpha-amidating monooxygenase S homeolog)
- syt9.L (synaptotagmin 9 L homeolog)
- syn3.L (synapsin III L homeolog)
- ptprd.L (protein tyrosine phosphatase receptor type D L homeolog)
- spred2.S (sprouty related, EVH1 domain containing 2 S homeolog)
- cltc.S (clathrin, heavy chain (Hc) S homeolog)
- pam.L (peptidylglycine alpha-amidating monooxygenase L homeolog)
- srebf1.S (sterol regulatory element binding transcription factor 1 S homeolog)
- scap.S (SREBF chaperone S homeolog)
- pef1.L (penta-EF-hand domain containing 1 L homeolog)
- ap1s3.S (adaptor related protein complex 1 subunit sigma 3 S homeolog)
- vamp7.S (vesicle associated membrane protein 7 S homeolog)
- slc30a5.L (solute carrier family 30 (zinc transporter), member 5 L homeolog)
- ece2.L (endothelin converting enzyme 2 L homeolog)
- bcl2l1.S (BCL2 like 1 S homeolog)
- trim9.L (tripartite motif containing 9 L homeolog)
- ap1g2.L (adaptor related protein complex 1 subunit gamma 2 L homeolog)
- scg3.L (secretogranin III L homeolog)
- pef1.S (penta-EF-hand domain containing 1 S homeolog)
- svop.L (SV2 related protein L homeolog)
- cpn1.S (carboxypeptidase N subunit 1 S homeolog)
- sv2c.L (synaptic vesicle glycoprotein 2C L homeolog)
- dtnbp1.L (dystrobrevin binding protein 1 L homeolog)
- ap1s1.S (adaptor related protein complex 1 subunit sigma 1 S homeolog)
- kif1a.S (kinesin family member 1A S homeolog)
- slc30a3.L (solute carrier family 30 (zinc transporter), member 3 L homeolog)
- stx1a.L (syntaxin 1A L homeolog)
- ptprn2.S (protein tyrosine phosphatase receptor type N2 S homeolog)
- slc17a5.L (solute carrier family 17 member 5 L homeolog)
- rogdi.L (rogdi homolog L homeolog)
- rab11fip5.L (RAB11 family interacting protein 5 (class 1) L homeolog)
- rassf10.S (Ras association (RalGDS/AF-6) domain family (N-terminal) member 10 S homeolog)
- atp6v0c.S (ATPase, H+ transporting, lysosomal 16kDa, V0 subunit c S homeolog)
- sec24c.L (SEC24 homolog C, COPII coat complex component L homeolog)
- cops5.S (COP9 signalosome subunit 5 S homeolog)
- syp.S (synaptophysin S homeolog)
- slc17a7.S (solute carrier family 17 (vesicular glutamate transporter), member 7 S homeolog)
- sec31b.L (SEC31 homolog B, COPII coat complex component L homeolog)
- cltc.L (clathrin, heavy chain (Hc) L homeolog)
- scamp5.2.S (secretory carrier membrane protein 5 gene 2 S homeolog)
- syn1.S (synapsin I S homeolog)
- scap.L (SREBF chaperone L homeolog)
- ap1s2.S (adaptor related protein complex 1 subunit sigma 2 S homeolog)
- sypl2.S (synaptophysin like 2 S homeolog)
- sorl1.L (sortilin-related receptor, L(DLR class) A repeats containing L homeolog)
- snapin.S (SNAP-associated protein S homeolog)
- slc17a8.S (solute carrier family 17 (vesicular glutamate transporter), member 8 S homeolog)
- syt3.S (synaptotagmin 3 S homeolog)
- dtnbp1.S (dystrobrevin binding protein 1 S homeolog)
- clta.L (clathrin light chain A L homeolog)
- pdcd6.L (programmed cell death 6 L homeolog)
- cltb.L (clathrin, light chain B L homeolog)
- ap1s3.L (adaptor related protein complex 1 subunit sigma 3 L homeolog)
- vamp2.L (vesicle associated membrane protein 2 L homeolog)
- spg21.S (SPG21, maspardin S homeolog)
- cpe.L (carboxypeptidase E L homeolog)
- atp6v0c.L (ATPase, H+ transporting, lysosomal 16kDa, V0 subunit c L homeolog)
- ptprd.S (protein tyrosine phosphatase receptor type D S homeolog)
- mff.S (mitochondrial fission factor S homeolog)
- srebf2.L (sterol regulatory element binding transcription factor 2 L homeolog)
- slc30a8.L (solute carrier family 30 (zinc transporter), member 8 L homeolog)
- atp6v0a1.S (ATPase, H+ transporting, lysosomal V0 subunit a1 S homeolog)
- scamp5.2.L (secretory carrier membrane protein 5 gene 2 L homeolog)
- itpr1.S (inositol 1,4,5-trisphosphate receptor type 1 S homeolog)
- sypl1.L (synaptophysin-like 1 L homeolog)
- sec24a.S (SEC24 homolog A, COPII coat complex component S homeolog)
- sec24d.S (SEC24 homolog D, COPII coat complex component S homeolog)
- slc17a5.S (solute carrier family 17 member 5 S homeolog)
- kif1b.L (kinesin family member 1B L homeolog)
- ap1g2.S (adaptor related protein complex 1 subunit gamma 2 S homeolog)
- klhl12.L (kelch like family member 12 L homeolog)
- kif1a.L (kinesin family member 1A L homeolog)
- sec23a.L (Sec23 homolog A, COPII coat complex component L homeolog)
